# UGAACCU

Organism: Rattus norvegicus
Source: miEAA, miRBase Seed family mature

microRNAs (1):
- rno-miR-6317
